Transcription factor: AT5G47390 (part 2 of 5)
Species: Arabidopsis thaliana
Database: AGRIS AtRegNet

DAP-seq targets, PMID 27203113, continued:
AT1G78995, AT1G79020, AT1G79060, AT1G79075, AT1G79120, AT1G79130, AT1G79170, AT1G79245, AT1G79300, AT1G79480, AT1G79510, AT1G79520, AT1G79640, AT1G79720, AT1G79990, AT1G80000, AT1G80060, AT1G80120, AT1G80130, AT1G80133, AT1G80140, AT1G80220, AT1G80290, AT1G80380, AT1G80440,
AT1G80540, AT1G80580, AT1G80630, AT1G80640, AT1G80720, AT1G80780, AT1G80831, AT1G80870, AT1G80890, AT1G80950, AT1G80970, AT1G80990, AT2G01023, AT2G01029, AT2G01050, AT2G01060, AT2G01220, AT2G01250, AT2G01300, AT2G01330, AT2G01422, AT2G01440, AT2G01460, AT2G01510, AT2G01560,
AT2G01580, AT2G01600, AT2G01680, AT2G01755, AT2G01810, AT2G01818, AT2G01820, AT2G01840, AT2G01870, AT2G01900, AT2G01913, AT2G01970, AT2G02050, AT2G02160, AT2G02290, AT2G02410, AT2G02430, AT2G02440, AT2G02490, AT2G02498, AT2G02515, AT2G02520, AT2G02590, AT2G02600, AT2G02620,
AT2G02670, AT2G02690, AT2G02700, AT2G02795, AT2G02830, AT2G02835, AT2G02840, AT2G02960, AT2G03000, AT2G03040, AT2G03080, AT2G03100, AT2G03240, AT2G03280, AT2G03290, AT2G03291, AT2G03300, AT2G03310, AT2G03330, AT2G03430, AT2G03460, AT2G03505, AT2G03610, AT2G03630, AT2G03650,
AT2G03700, AT2G03750, AT2G03770, AT2G03790, AT2G03821, AT2G03860, AT2G03900, AT2G03910, AT2G03913, AT2G03933, AT2G03950, AT2G03955, AT2G04031, AT2G04042, AT2G04047, AT2G04050, AT2G04063, AT2G04066, AT2G04070, AT2G04090, AT2G04100, AT2G04110, AT2G04135, AT2G04150, AT2G04170,
AT2G04180, AT2G04190, AT2G04210, AT2G04220, AT2G04235, AT2G04250, AT2G04280, AT2G04290, AT2G04300, AT2G04305, AT2G04360, AT2G04400, AT2G04440, AT2G04480, AT2G04490, AT2G04540, AT2G04570, AT2G04580, AT2G04675, AT2G04690, AT2G04750, AT2G04770, AT2G04790, AT2G04795, AT2G04810,
AT2G04820, AT2G04840, AT2G04865, AT2G04900, AT2G04910, AT2G04925, AT2G05020, AT2G05030, AT2G05050, AT2G05090, AT2G05120, AT2G05160, AT2G05190, AT2G05200, AT2G05220, AT2G05230, AT2G05270, AT2G05280, AT2G05290, AT2G05294, AT2G05310, AT2G05320, AT2G05330, AT2G05350, AT2G05390,
AT2G05400, AT2G05410, AT2G05430, AT2G05500, AT2G05530, AT2G05540, AT2G05550, AT2G05580, AT2G05590, AT2G05600, AT2G05610, AT2G05635, AT2G05640, AT2G05642, AT2G05645, AT2G05670, AT2G05690, AT2G05700, AT2G05715, AT2G05752, AT2G05760, AT2G05770, AT2G05800, AT2G05801, AT2G05810,
AT2G05812, AT2G05820, AT2G05845, AT2G05910, AT2G05920, AT2G05935, AT2G05950, AT2G05960, AT2G05970, AT2G05980, AT2G05985, AT2G06000, AT2G06002, AT2G06020, AT2G06045, AT2G06060, AT2G06090, AT2G06095, AT2G06120, AT2G06130, AT2G06140, AT2G06166, AT2G06180, AT2G06230, AT2G06240,
AT2G06270, AT2G06280, AT2G06285, AT2G06296, AT2G06390, AT2G06400, AT2G06420, AT2G06450, AT2G06500, AT2G06540, AT2G06570, AT2G06720, AT2G06770, AT2G06810, AT2G06820, AT2G06822, AT2G06830, AT2G06840, AT2G06845, AT2G06860, AT2G06870, AT2G06875, AT2G06902, AT2G06904, AT2G06906,
AT2G06908, AT2G06910, AT2G06912, AT2G06922, AT2G06930, AT2G06960, AT2G07020, AT2G07030, AT2G07070, AT2G07090, AT2G07110, AT2G07155, AT2G07160, AT2G07170, AT2G07185, AT2G07190, AT2G07200, AT2G07212, AT2G07220, AT2G07230, AT2G07240, AT2G07270, AT2G07290, AT2G07300, AT2G07310,
AT2G07320, AT2G07330, AT2G07360, AT2G07365, AT2G07400, AT2G07420, AT2G07460, AT2G07486, AT2G07510, AT2G07530, AT2G07540, AT2G07570, AT2G07590, AT2G07600, AT2G07620, AT2G07630, AT2G07635, AT2G07660, AT2G07730, AT2G07740, AT2G07770, AT2G07780, AT2G07788, AT2G07789, AT2G07790,
AT2G07791, AT2G09187, AT2G09388, AT2G09820, AT2G09830, AT2G09838, AT2G09850, AT2G10000, AT2G10020, AT2G10030, AT2G10110, AT2G10130, AT2G10150, AT2G10165, AT2G10190, AT2G10205, AT2G10226, AT2G10237, AT2G10250, AT2G10253, AT2G10256, AT2G10260, AT2G10420, AT2G10430, AT2G10450,
AT2G10500, AT2G10510, AT2G10530, AT2G10555, AT2G10590, AT2G10600, AT2G10605, AT2G10610, AT2G10710, AT2G10720, AT2G10790, AT2G10800, AT2G10840, AT2G10860, AT2G10910, AT2G10920, AT2G10921, AT2G10931, AT2G10940, AT2G10950, AT2G10965, AT2G10970, AT2G10975, AT2G10980, AT2G10990,
AT2G11010, AT2G11015, AT2G11020, AT2G11165, AT2G11166, AT2G11168, AT2G11180, AT2G11190, AT2G11200, AT2G11235, AT2G11240, AT2G11290, AT2G11320, AT2G11330, AT2G11410, AT2G11440, AT2G11450, AT2G11460, AT2G11462, AT2G11504, AT2G11507, AT2G11510, AT2G11522, AT2G11530, AT2G11600,
AT2G11610, AT2G11630, AT2G11640, AT2G11660, AT2G11720, AT2G11740, AT2G11770, AT2G11778, AT2G11790, AT2G11820, AT2G11830, AT2G11840, AT2G11851, AT2G11891, AT2G11950, AT2G11970, AT2G12170, AT2G12230, AT2G12325, AT2G12340, AT2G12345, AT2G12385, AT2G12390, AT2G12405, AT2G12407,
AT2G12408, AT2G12420, AT2G12430, AT2G12440, AT2G12450, AT2G12460, AT2G12461, AT2G12462, AT2G12470, AT2G12475, AT2G12520, AT2G12580, AT2G12590, AT2G12630, AT2G12640, AT2G12646, AT2G12650, AT2G12660, AT2G12685, AT2G12720, AT2G12730, AT2G12770, AT2G12855, AT2G12880, AT2G12890,
AT2G12910, AT2G13090, AT2G13115, AT2G13116, AT2G13118, AT2G13142, AT2G13145, AT2G13150, AT2G13180, AT2G13240, AT2G13270, AT2G13274, AT2G13280, AT2G13300, AT2G13335, AT2G13363, AT2G13410, AT2G13431, AT2G13450, AT2G13460, AT2G13470, AT2G13480, AT2G13490, AT2G13510, AT2G13520,
AT2G13530, AT2G13542, AT2G13580, AT2G13590, AT2G13630, AT2G13700, AT2G13705, AT2G13706, AT2G13720, AT2G13760, AT2G13770, AT2G13830, AT2G13840, AT2G13850, AT2G13851, AT2G13895, AT2G13990, AT2G14010, AT2G14040, AT2G14045, AT2G14060, AT2G14090, AT2G14095, AT2G14110, AT2G14130,
AT2G14190, AT2G14200, AT2G14206, AT2G14247, AT2G14255, AT2G14270, AT2G14290, AT2G14310, AT2G14370, AT2G14390, AT2G14400, AT2G14420, AT2G14440, AT2G14500, AT2G14510, AT2G14535, AT2G14550, AT2G14570, AT2G14590, AT2G14595, AT2G14600, AT2G14630, AT2G14650, AT2G14661, AT2G14700,
AT2G14730, AT2G14760, AT2G14793, AT2G14796, AT2G14840, AT2G14843, AT2G14880, AT2G14940, AT2G14950, AT2G14990, AT2G15000, AT2G15017, AT2G15020, AT2G15025, AT2G15030, AT2G15045, AT2G15060, AT2G15128, AT2G15160, AT2G15270, AT2G15280, AT2G15320, AT2G15340, AT2G15345, AT2G15360,
AT2G15380, AT2G15410, AT2G15440, AT2G15510, AT2G15520, AT2G15540, AT2G15560, AT2G15580, AT2G15590, AT2G15700, AT2G15710, AT2G15740, AT2G15750, AT2G15770, AT2G15780, AT2G15815, AT2G15840, AT2G15880, AT2G15900, AT2G15950, AT2G16015, AT2G16016, AT2G16019, AT2G16050, AT2G16140,
AT2G16180, AT2G16190, AT2G16210, AT2G16220, AT2G16225, AT2G16250, AT2G16340, AT2G16365, AT2G16380, AT2G16405, AT2G16460, AT2G16510, AT2G16560, AT2G16586, AT2G16592, AT2G16610, AT2G16620, AT2G16680, AT2G16690, AT2G16710, AT2G16750, AT2G16760, AT2G16840, AT2G16900, AT2G16930,
AT2G16940, AT2G16980, AT2G17000, AT2G17033, AT2G17043, AT2G17050, AT2G17060, AT2G17110, AT2G17115, AT2G17300, AT2G17305, AT2G17410, AT2G17477, AT2G17490, AT2G17500, AT2G17540, AT2G17556, AT2G17590, AT2G17630, AT2G17680, AT2G17723, AT2G17740, AT2G17787, AT2G17830, AT2G17880,
AT2G17920, AT2G17940, AT2G17960, AT2G17970, AT2G18070, AT2G18110, AT2G18162, AT2G18180, AT2G18210, AT2G18240, AT2G18323, AT2G18480, AT2G18490, AT2G18540, AT2G18560, AT2G18630, AT2G18670, AT2G18690, AT2G18750, AT2G18840, AT2G18890, AT2G18900, AT2G18940, AT2G19050, AT2G19060,
AT2G19080, AT2G19090, AT2G19130, AT2G19140, AT2G19150, AT2G19160, AT2G19180, AT2G19200, AT2G19290, AT2G19310, AT2G19340, AT2G19360, AT2G19380, AT2G19390, AT2G19400, AT2G19420, AT2G19460, AT2G19550, AT2G19700, AT2G19740, AT2G19780, AT2G19806, AT2G19840, AT2G19890, AT2G19960,
AT2G20010, AT2G20050, AT2G20060, AT2G20080, AT2G20100, AT2G20250, AT2G20280, AT2G20350, AT2G20400, AT2G20515, AT2G20650, AT2G20670, AT2G20721, AT2G20790, AT2G20930, AT2G21110, AT2G21120, AT2G21185, AT2G21187, AT2G21188, AT2G21190, AT2G21220, AT2G21235, AT2G21290, AT2G21300,
AT2G21360, AT2G21380, AT2G21385, AT2G21420, AT2G21530, AT2G21570, AT2G21580, AT2G21640, AT2G21905, AT2G21920, AT2G22030, AT2G22070, AT2G22088, AT2G22100, AT2G22145, AT2G22200, AT2G22210, AT2G22230, AT2G22270, AT2G22280, AT2G22320, AT2G22335, AT2G22350, AT2G22360, AT2G22400,
AT2G22420, AT2G22482, AT2G22510, AT2G22580, AT2G22590, AT2G22620, AT2G22660, AT2G22690, AT2G22760, AT2G22790, AT2G22802, AT2G22807, AT2G22821, AT2G22880, AT2G22890, AT2G22900, AT2G22941, AT2G22955, AT2G23020, AT2G23060, AT2G23067, AT2G23093, AT2G23120, AT2G23148, AT2G23149,
AT2G23230, AT2G23330, AT2G23360, AT2G23390, AT2G23440, AT2G23520, AT2G23690, AT2G23755, AT2G23834, AT2G23840, AT2G23870, AT2G23890, AT2G23910, AT2G23970, AT2G24060, AT2G24110, AT2G24140, AT2G24160, AT2G24165, AT2G24170, AT2G24205, AT2G24240, AT2G24330, AT2G24340, AT2G24350,
AT2G24395, AT2G24440, AT2G24470, AT2G24530, AT2G24545, AT2G24550, AT2G24560, AT2G24580, AT2G24670, AT2G24683, AT2G24693, AT2G24696, AT2G24700, AT2G24748, AT2G24750, AT2G24760, AT2G24761, AT2G24800, AT2G24830, AT2G24834, AT2G24870, AT2G24880, AT2G24950, AT2G24960, AT2G25025,
AT2G25030, AT2G25120, AT2G25185, AT2G25200, AT2G25220, AT2G25330, AT2G25380, AT2G25390, AT2G25400, AT2G25450, AT2G25460, AT2G25482, AT2G25500, AT2G25565, AT2G25590, AT2G25605, AT2G25640, AT2G25687, AT2G25720, AT2G25730, AT2G25760, AT2G25780, AT2G25790, AT2G25800, AT2G25890,
AT2G25910, AT2G25964, AT2G26030, AT2G26090, AT2G26100, AT2G26120, AT2G26160, AT2G26200, AT2G26340, AT2G26360, AT2G26500, AT2G26610, AT2G26695, AT2G26720, AT2G26780, AT2G26790, AT2G26800, AT2G26940, AT2G26970, AT2G27060, AT2G27080, AT2G27090, AT2G27160, AT2G27200, AT2G27260,
AT2G27315, AT2G27340, AT2G27375, AT2G27430, AT2G27500, AT2G27535, AT2G27650, AT2G27700, AT2G27710, AT2G27720, AT2G27730, AT2G27740, AT2G27770, AT2G27780, AT2G27830, AT2G27870, AT2G27900, AT2G27950, AT2G27980, AT2G28030, AT2G28053, AT2G28060, AT2G28090, AT2G28130, AT2G28140,
AT2G28220, AT2G28280, AT2G28310, AT2G28320, AT2G28360, AT2G28390, AT2G28400, AT2G28426, AT2G28490, AT2G28507, AT2G28510, AT2G28570, AT2G28580, AT2G28590, AT2G28605, AT2G28671, AT2G28680, AT2G28710, AT2G28720, AT2G28750, AT2G28755, AT2G28780, AT2G28790, AT2G28870, AT2G28960,
AT2G28970, AT2G28980, AT2G28990, AT2G29010, AT2G29065, AT2G29070, AT2G29180, AT2G29240, AT2G29270, AT2G29280, AT2G29300, AT2G29310, AT2G29340, AT2G29500, AT2G29590, AT2G29654, AT2G29660, AT2G29679, AT2G29800, AT2G29840, AT2G29930, AT2G29970, AT2G29995, AT2G30020, AT2G30050,
AT2G30060, AT2G30115, AT2G30220, AT2G30230, AT2G30310, AT2G30380, AT2G30460, AT2G30530, AT2G30600, AT2G30620, AT2G30700, AT2G30710, AT2G30740, AT2G30760, AT2G30766, AT2G30942, AT2G31005, AT2G31080, AT2G31090, AT2G31130, AT2G31141, AT2G31215, AT2G31218, AT2G31220, AT2G31370,
AT2G31410, AT2G31425, AT2G31432, AT2G31670, AT2G31720, AT2G31730, AT2G31790, AT2G31810, AT2G31820, AT2G31850, AT2G31860, AT2G31862, AT2G31930, AT2G31940, AT2G31990, AT2G32020, AT2G32030, AT2G32150, AT2G32160, AT2G32179, AT2G32240, AT2G32280, AT2G32310, AT2G32360, AT2G32415,
AT2G32450, AT2G32470, AT2G32500, AT2G32550, AT2G32560, AT2G32580, AT2G32650, AT2G32788, AT2G32820, AT2G32840, AT2G32850, AT2G32880, AT2G33006, AT2G33010, AT2G33160, AT2G33180, AT2G33190, AT2G33205, AT2G33250, AT2G33300, AT2G33400, AT2G33430, AT2G33490, AT2G33550, AT2G33620,
AT2G33630, AT2G33640, AT2G33707, AT2G33710, AT2G33730, AT2G33793, AT2G33796, AT2G33830, AT2G33845, AT2G33855, AT2G33890, AT2G33930, AT2G34000, AT2G34020, AT2G34110, AT2G34140, AT2G34185, AT2G34186, AT2G34190, AT2G34200, AT2G34224, AT2G34230, AT2G34240, AT2G34250, AT2G34310,
AT2G34315, AT2G34340, AT2G34350, AT2G34460, AT2G34510, AT2G34540, AT2G34580, AT2G34585, AT2G34610, AT2G34620, AT2G34655, AT2G34670, AT2G34730, AT2G34835, AT2G34970, AT2G35030, AT2G35050, AT2G35070, AT2G35080, AT2G35140, AT2G35155, AT2G35170, AT2G35220, AT2G35250, AT2G35260,
AT2G35345, AT2G35360, AT2G35382, AT2G35390, AT2G35410, AT2G35680, AT2G35733, AT2G35795, AT2G35850, AT2G35945, AT2G36110, AT2G36220, AT2G36240, AT2G36261, AT2G36320, AT2G36325, AT2G36350, AT2G36410, AT2G36470, AT2G36500, AT2G36540, AT2G36560, AT2G36580, AT2G36600, AT2G36632,
AT2G36690, AT2G36700, AT2G36724, AT2G36770, AT2G36810, AT2G36835, AT2G36860, AT2G36895, AT2G36916, AT2G36940, AT2G36950, AT2G36970, AT2G36980, AT2G37000, AT2G37020, AT2G37035, AT2G37070, AT2G37110, AT2G37130, AT2G37140, AT2G37160, AT2G37220, AT2G37230, AT2G37290, AT2G37370,
AT2G37435, AT2G37470, AT2G37478, AT2G37480, AT2G37510, AT2G37520, AT2G37530, AT2G37585, AT2G37600, AT2G37670, AT2G37700, AT2G37730, AT2G37750, AT2G37820, AT2G37830, AT2G37840, AT2G37890, AT2G37900, AT2G37910, AT2G37950, AT2G37990, AT2G38010, AT2G38090, AT2G38240, AT2G38250,
AT2G38410, AT2G38430, AT2G38465, AT2G38480, AT2G38500, AT2G38510, AT2G38570, AT2G38600, AT2G38630, AT2G38640, AT2G38695, AT2G38710, AT2G38790, AT2G38800, AT2G38820, AT2G38840, AT2G38870, AT2G38920, AT2G38950, AT2G38995, AT2G39000, AT2G39170, AT2G39210, AT2G39240, AT2G39260,
AT2G39320, AT2G39360, AT2G39390, AT2G39410, AT2G39430, AT2G39530, AT2G39560, AT2G39590, AT2G39630, AT2G39640, AT2G39710, AT2G39750, AT2G39782, AT2G39795, AT2G39805, AT2G39855, AT2G39910, AT2G39920, AT2G39980, AT2G40004, AT2G40008, AT2G40110, AT2G40116, AT2G40120, AT2G40200,
AT2G40230, AT2G40240, AT2G40316, AT2G40360, AT2G40420, AT2G40430, AT2G40435, AT2G40460, AT2G40500, AT2G40510, AT2G40530, AT2G40560, AT2G40570, AT2G40680, AT2G40720, AT2G40770, AT2G40802, AT2G40815, AT2G40910, AT2G40935, AT2G40980, AT2G40995, AT2G41060, AT2G41120, AT2G41150,
AT2G41225, AT2G41231, AT2G41250, AT2G41270, AT2G41410, AT2G41450, AT2G41475, AT2G41480, AT2G41550, AT2G41570, AT2G41580, AT2G41610, AT2G41620, AT2G41670, AT2G41730, AT2G41745, AT2G41760, AT2G41790, AT2G41810, AT2G41840, AT2G41905, AT2G41930, AT2G42030, AT2G42050, AT2G42100,
AT2G42110, AT2G42130, AT2G42140, AT2G42150, AT2G42180, AT2G42190, AT2G42230, AT2G42320, AT2G42370, AT2G42460, AT2G42470, AT2G42480, AT2G42640, AT2G42660, AT2G42700, AT2G42720, AT2G42730, AT2G42780, AT2G42835, AT2G42885, AT2G42900, AT2G42950, AT2G42955, AT2G42960, AT2G43030,
AT2G43120, AT2G43160, AT2G43180, AT2G43220, AT2G43261, AT2G43340, AT2G43371, AT2G43450, AT2G43490, AT2G43500, AT2G43535, AT2G43550, AT2G43610, AT2G43630, AT2G43640, AT2G43670, AT2G43740, AT2G43760, AT2G43795, AT2G43800, AT2G43850, AT2G43860, AT2G43870, AT2G43880, AT2G44030,
AT2G44120, AT2G44140, AT2G44198, AT2G44200, AT2G44220, AT2G44380, AT2G44420, AT2G44430, AT2G44500, AT2G44580, AT2G44630, AT2G44710, AT2G44730, AT2G44735, AT2G44798, AT2G44820, AT2G44850, AT2G44870, AT2G44920, AT2G44925, AT2G44940, AT2G45020, AT2G45040, AT2G45090, AT2G45180,
AT2G45220, AT2G45300, AT2G45460, AT2G45530, AT2G45590, AT2G45670, AT2G45730, AT2G45750, AT2G45810, AT2G45850, AT2G46140, AT2G46192, AT2G46220, AT2G46300, AT2G46360, AT2G46375, AT2G46550, AT2G46560, AT2G46600, AT2G46662, AT2G46690, AT2G46787, AT2G46810, AT2G46930, AT2G46995,
AT2G47050, AT2G47120, AT2G47150, AT2G47320, AT2G47330, AT2G47440, AT2G47550, AT2G47560, AT2G47570, AT2G47610, AT2G47670, AT2G47740, AT2G48000, AT2G48030, AT2G48060, AT2G48100, AT3G01015, AT3G01175, AT3G01190, AT3G01202, AT3G01230, AT3G01260, AT3G01310, AT3G01316, AT3G01322,
AT3G01326, AT3G01329, AT3G01345, AT3G01410, AT3G01430, AT3G01472, AT3G01490, AT3G01560, AT3G01620, AT3G01660, AT3G01690, AT3G01750, AT3G01790, AT3G01850, AT3G01890, AT3G01961, AT3G02080, AT3G02250, AT3G02270, AT3G02290, AT3G02330, AT3G02490, AT3G02500, AT3G02555, AT3G02560,
AT3G02610, AT3G02645, AT3G02650, AT3G02690, AT3G02750, AT3G02790, AT3G02890, AT3G02910, AT3G03000, AT3G03040, AT3G03160, AT3G03210, AT3G03230, AT3G03240, AT3G03270, AT3G03330, AT3G03360, AT3G03430, AT3G03440, AT3G03500, AT3G03580, AT3G03620, AT3G03670, AT3G03776, AT3G03790,
AT3G03852, AT3G03855, AT3G03870, AT3G03880, AT3G03920, AT3G03960, AT3G03990, AT3G04000, AT3G04010, AT3G04020, AT3G04150, AT3G04184, AT3G04190, AT3G04230, AT3G04250, AT3G04270, AT3G04330, AT3G04350, AT3G04525, AT3G04560, AT3G04600, AT3G04640, AT3G04700, AT3G04717, AT3G04721,
AT3G04854, AT3G04920, AT3G04980, AT3G04990, AT3G05150, AT3G05155, AT3G05160, AT3G05165, AT3G05170, AT3G05180, AT3G05320, AT3G05340, AT3G05390, AT3G05500, AT3G05525, AT3G05560, AT3G05570, AT3G05620, AT3G05625, AT3G05640, AT3G05670, AT3G05675, AT3G05685, AT3G05730, AT3G05741,
AT3G05755, AT3G05810, AT3G05830, AT3G05860, AT3G05900, AT3G05910, AT3G05950, AT3G05975, AT3G06000, AT3G06070, AT3G06125, AT3G06130, AT3G06150, AT3G06160, AT3G06240, AT3G06330, AT3G06390, AT3G06433, AT3G06435, AT3G06470, AT3G06530, AT3G06545, AT3G06590, AT3G06600, AT3G06620,
AT3G06640, AT3G06750, AT3G06778, AT3G06840, AT3G06868, AT3G06880, AT3G06962, AT3G06970, AT3G07030, AT3G07070, AT3G07115, AT3G07140, AT3G07150, AT3G07170, AT3G07230, AT3G07260, AT3G07270, AT3G07273, AT3G07280, AT3G07290, AT3G07310, AT3G07340, AT3G07350, AT3G07380, AT3G07400,
AT3G07440, AT3G07540, AT3G07565, AT3G07620, AT3G07660, AT3G07670, AT3G07790, AT3G07820, AT3G07850, AT3G07950, AT3G08020, AT3G08505, AT3G08610, AT3G08740, AT3G08890, AT3G08930, AT3G08947, AT3G09000, AT3G09020, AT3G09032, AT3G09060, AT3G09080, AT3G09085, AT3G09100, AT3G09140,
AT3G09162, AT3G09250, AT3G09310, AT3G09375, AT3G09450, AT3G09470, AT3G09510, AT3G09580, AT3G09700, AT3G09830, AT3G09850, AT3G09860, AT3G09863, AT3G09930, AT3G09950, AT3G09960, AT3G09990, AT3G10015, AT3G10035, AT3G10116, AT3G10120, AT3G10180, AT3G10190, AT3G10195, AT3G10240,
AT3G10290, AT3G10310, AT3G10320, AT3G10330, AT3G10405, AT3G10430, AT3G10460, AT3G10470, AT3G10610, AT3G10770, AT3G10810, AT3G10815, AT3G10840, AT3G10880, AT3G10900, AT3G10910, AT3G10912, AT3G10930, AT3G10986, AT3G11000, AT3G11150, AT3G11160, AT3G11210, AT3G11230, AT3G11310,
AT3G11380, AT3G11395, AT3G11405, AT3G11415, AT3G11450, AT3G11470, AT3G11580, AT3G11690, AT3G11720, AT3G11740, AT3G11773, AT3G11780, AT3G11870, AT3G11890, AT3G11920, AT3G11930, AT3G11950, AT3G11960, AT3G11964, AT3G11990, AT3G12020, AT3G12040, AT3G12260, AT3G12345, AT3G12350,
AT3G12370, AT3G12460, AT3G12510, AT3G12545, AT3G12587, AT3G12590, AT3G12775, AT3G12830, AT3G12835, AT3G12850, AT3G12870, AT3G12880, AT3G12910, AT3G12940, AT3G12950, AT3G12977, AT3G13061, AT3G13062, AT3G13120, AT3G13140, AT3G13175, AT3G13226, AT3G13227, AT3G13228, AT3G13230,
AT3G13260, AT3G13270, AT3G13275, AT3G13280, AT3G13310, AT3G13350, AT3G13370, AT3G13433, AT3G13435, AT3G13480, AT3G13500, AT3G13580, AT3G13590, AT3G13600, AT3G13662, AT3G13674, AT3G13740, AT3G13760, AT3G13780, AT3G13800, AT3G13830, AT3G13840, AT3G13900, AT3G13940, AT3G13950,
AT3G13990, AT3G14170, AT3G14190, AT3G14240, AT3G14260, AT3G14320, AT3G14360, AT3G14431, AT3G14600, AT3G14670, AT3G14800, AT3G14830, AT3G14890, AT3G14910, AT3G14960, AT3G14970, AT3G14981, AT3G15010, AT3G15115, AT3G15160, AT3G15200, AT3G15220, AT3G15260, AT3G15280, AT3G15300,
AT3G15358, AT3G15359, AT3G15395, AT3G15410, AT3G15450, AT3G15470, AT3G15480, AT3G15518, AT3G15530, AT3G15548, AT3G15570, AT3G15600, AT3G15604, AT3G15630, AT3G15650, AT3G15670, AT3G15700, AT3G15710, AT3G15760, AT3G15770, AT3G15900, AT3G15930, AT3G15935, AT3G15960, AT3G16020,
AT3G16120, AT3G16175, AT3G16180, AT3G16190, AT3G16210, AT3G16220, AT3G16280, AT3G16300, AT3G16310, AT3G16330, AT3G16350, AT3G16432, AT3G16510, AT3G16560, AT3G16580, AT3G16680, AT3G16740, AT3G16780, AT3G16800, AT3G16850, AT3G16851, AT3G17070, AT3G17110, AT3G17120, AT3G17130,
AT3G17230, AT3G17340, AT3G17350, AT3G17365, AT3G17380, AT3G17410, AT3G17430, AT3G17520, AT3G17550, AT3G17570, AT3G17580, AT3G17620, AT3G17712, AT3G17770, AT3G17800, AT3G17830, AT3G17845, AT3G17850, AT3G17920, AT3G17998, AT3G18170, AT3G18210, AT3G18235, AT3G18260, AT3G18282,
AT3G18300, AT3G18350, AT3G18430, AT3G18450, AT3G18560, AT3G18640, AT3G18680, AT3G18700, AT3G18720, AT3G18760, AT3G18930, AT3G18950, AT3G18955, AT3G19035, AT3G19100, AT3G19200, AT3G19235, AT3G19240, AT3G19300, AT3G19360, AT3G19390, AT3G19400, AT3G19480, AT3G19515, AT3G19520,
AT3G19530, AT3G19540, AT3G19550, AT3G19610, AT3G19615, AT3G19663, AT3G19790, AT3G19800, AT3G19810, AT3G19850, AT3G19880, AT3G19890, AT3G19895, AT3G19900, AT3G19920, AT3G19970, AT3G20010, AT3G20015, AT3G20150, AT3G20200, AT3G20240, AT3G20280, AT3G20360, AT3G20362, AT3G20380,
AT3G20395, AT3G20530, AT3G20541, AT3G20557, AT3G20590, AT3G20610, AT3G20640, AT3G20650, AT3G20655, AT3G20680, AT3G20700, AT3G20705, AT3G20720, AT3G20760, AT3G20790, AT3G20980, AT3G21000, AT3G21010, AT3G21040, AT3G21170, AT3G21330, AT3G21338, AT3G21340, AT3G21380, AT3G21390,
AT3G21400, AT3G21410, AT3G21460, AT3G21465, AT3G21481, AT3G21530, AT3G21570, AT3G21600, AT3G21650, AT3G21680, AT3G21690, AT3G21710, AT3G21770, AT3G21810, AT3G21900, AT3G21950, AT3G22030, AT3G22050, AT3G22133, AT3G22142, AT3G22150, AT3G22160, AT3G22183, AT3G22210, AT3G22220,
AT3G22230, AT3G22240, AT3G22250, AT3G22260, AT3G22410, AT3G22430, AT3G22436, AT3G22450, AT3G22470, AT3G22530, AT3G22540, AT3G22550, AT3G22560, AT3G22570, AT3G22730, AT3G22750, AT3G22845, AT3G22870, AT3G22961, AT3G22968, AT3G22970, AT3G22980, AT3G23060, AT3G23080, AT3G23085,
AT3G23090, AT3G23160, AT3G23180, AT3G23245, AT3G23270, AT3G23310, AT3G23350, AT3G23470, AT3G23480, AT3G23510, AT3G23540, AT3G23600, AT3G23620, AT3G23645, AT3G23650, AT3G23700, AT3G23740, AT3G23760, AT3G23850, AT3G23860, AT3G23880, AT3G23910, AT3G23950, AT3G23960, AT3G23970,
AT3G24030, AT3G24060, AT3G24080, AT3G24093, AT3G24110, AT3G24130, AT3G24190, AT3G24200, AT3G24210, AT3G24216, AT3G24230, AT3G24250, AT3G24255, AT3G24360, AT3G24420, AT3G24450, AT3G24460, AT3G24513, AT3G24516, AT3G24518, AT3G24542, AT3G24612, AT3G24640, AT3G24670, AT3G24690,
AT3G24715, AT3G24790, AT3G24870, AT3G25130, AT3G25210, AT3G25225, AT3G25260, AT3G25280, AT3G25590, AT3G25597, AT3G25600, AT3G25610, AT3G25630, AT3G25660, AT3G25720, AT3G25725, AT3G25750, AT3G25790, AT3G25795, AT3G25805, AT3G25810, AT3G25870, AT3G25880, AT3G25910, AT3G25930,
AT3G25990, AT3G26000, AT3G26010, AT3G26020, AT3G26100, AT3G26134, AT3G26340, AT3G26370, AT3G26430, AT3G26460, AT3G26480, AT3G26486, AT3G26490, AT3G26511, AT3G26539, AT3G26560, AT3G26561, AT3G26580, AT3G26605, AT3G26610, AT3G26614, AT3G26630, AT3G26720, AT3G26730, AT3G26742,
AT3G26747, AT3G26750, AT3G26775, AT3G26782, AT3G26800, AT3G26805, AT3G26855, AT3G26860, AT3G26890, AT3G26920, AT3G26934, AT3G27090, AT3G27095, AT3G27140, AT3G27180, AT3G27210, AT3G27250, AT3G27321, AT3G27327, AT3G27360, AT3G27450, AT3G27520, AT3G27540, AT3G27550, AT3G27570,
AT3G27590, AT3G27600, AT3G27680, AT3G27800, AT3G27809, AT3G27835, AT3G27870, AT3G27883, AT3G27910, AT3G27930, AT3G27950, AT3G27965, AT3G27968, AT3G27999, AT3G28010, AT3G28020, AT3G28040, AT3G28153, AT3G28157, AT3G28160, AT3G28190, AT3G28200, AT3G28216, AT3G28220, AT3G28223,
AT3G28260, AT3G28270, AT3G28280, AT3G28295, AT3G28310, AT3G28321, AT3G28350, AT3G28370, AT3G28400, AT3G28450, AT3G28480, AT3G28490, AT3G28500, AT3G28510, AT3G28530, AT3G28540, AT3G28550, AT3G28560, AT3G28580, AT3G28590, AT3G28600, AT3G28640, AT3G28690, AT3G28700, AT3G28705,
AT3G28710, AT3G28715, AT3G28770, AT3G28780, AT3G28850, AT3G28855, AT3G28870, AT3G28880, AT3G28900, AT3G28915, AT3G28918, AT3G28923, AT3G28955, AT3G28958, AT3G28980, AT3G28985, AT3G28990, AT3G29010, AT3G29037, AT3G29040, AT3G29050, AT3G29060, AT3G29075, AT3G29110, AT3G29120,
AT3G29140, AT3G29150, AT3G29152, AT3G29156, AT3G29185, AT3G29187, AT3G29190, AT3G29210, AT3G29220, AT3G29225, AT3G29240, AT3G29252, AT3G29255, AT3G29260, AT3G29265, AT3G29270, AT3G29280, AT3G29300, AT3G29340, AT3G29410, AT3G29420, AT3G29470, AT3G29515, AT3G29550, AT3G29570
